Organism: Homo sapiens
Source: miEAA, NPInter mature

microRNAs (15):
hsa-miR-1252-5p, hsa-miR-548v, hsa-miR-633, hsa-miR-550a-5p, hsa-miR-4275, hsa-miR-495-3p, hsa-miR-570-3p, hsa-miR-1226-3p, hsa-miR-935, hsa-miR-374b-3p, hsa-miR-532-3p, hsa-miR-551b-3p, hsa-miR-374a-3p, hsa-miR-1324, hsa-miR-589-3p

microRNA set: GANC
